# sodium-dependent organic cation transport

Organism: Macaca mulatta
Source: Gene Ontology annotations
Aspect: biological process
Evidence codes: IEA electronic annotation

The directed, sodium-dependent, movement of organic cations into, out of or within a cell, or between cells, by means of some agent such as a transporter or pore.

Genes annotated directly (1):
- SLC22A5 (solute carrier family 22 member 5): involved in, IEA

Identifier: GO:0070715
Parent terms: is a transmembrane transport
